Organism: Homo sapiens
Source: Harmonizome dataset GO Molecular Function Annotations 2015
Set type: molecular function

Genes (11):
- DPEP1 (dipeptidase 1)
- DPEP2 (dipeptidase 2)
- DPEP3 (dipeptidase 3)
- DPP10 (dipeptidyl peptidase like 10)
- DPP3 (dipeptidyl peptidase 3)
- DPP4 (dipeptidyl peptidase 4)
- DPP6 (dipeptidyl peptidase like 6)
- DPP7 (dipeptidyl peptidase 7)
- DPP8 (dipeptidyl peptidase 8)
- FAP (fibroblast activation protein alpha)
- NAALAD2 (N-acetylated alpha-linked acidic dipeptidase 2)

Gene list: dipeptidyl-peptidase activity
Catalysis of the hydrolysis of N-terminal dipeptides from a polypeptide chain. (Gene Ontology, GO_0008239)
Link: http://amigo.geneontology.org/amigo/term/GO:0008239
